Organism: Homo sapiens
Source: GenCC gene-disease validity submissions

Genes (1):
- KCNA1 (potassium voltage-gated channel subfamily A member 1): definitive (autosomal dominant, Ambry Genetics); definitive (autosomal dominant, ClinGen) PMID:7842011 PMID:8541859; strong (autosomal dominant, Genomics England PanelApp); strong (autosomal dominant, Labcorp Genetics (formerly Invitae)) PMID:2245301 PMID:3504247; 1 more

Disease: episodic ataxia type 1
Identifier: MONDO:0008047
